Set: pharynx cancer
Species: Homo sapiens
Database: Harmonizome dataset DISEASES Experimental Gene-Disease Association Evidence Scores
Description: A gastrointestinal system cancer that is located_in the pharyx. (Human Disease Ontology, DOID_0060119)
Set type: disease
Association: gene-disease associations by integrating evidence from experimental studies
Measurement: genetic association by data aggregation from genome-wide association and other genetic association studies

Genes (11):
HLA-C HLA-A HLA-DQA1 HLA-J TNFRSF19 MECOM IER3 ITGA9 BLACE WLS HS3ST4
